Set: DYRK3-AS1
Species: Homo sapiens
Database: Enrichr library lncHUB lncRNA Co-Expression
Set type: genes whose expression correlates most with the named gene across public RNA-seq samples
Resource: https://amp.pharm.mssm.edu/lnchub/

Genes (100):
- TMEM39B (transmembrane protein 39B)
- VPS72 (vacuolar protein sorting 72 homolog)
- TIMMDC1 (translocase of inner mitochondrial membrane domain containing 1)
- PRCC (proline rich mitotic checkpoint control factor)
- SNRPE (small nuclear ribonucleoprotein polypeptide E)
- ZNF691 (zinc finger protein 691)
- ENTREP3 (endosomal transmembrane epsin interactor 3)
- SCAMP3 (secretory carrier membrane protein 3)
- ABCF2 (ATP binding cassette subfamily F member 2)
- BANF1 (barrier to autointegration nuclear assembly factor 1)
- DPH2 (diphthamide biosynthesis 2)
- YIF1B (Yip1 interacting factor homolog B, membrane trafficking protein)
- ZCCHC17 (zinc finger CCHC-type containing 17)
- RBM38 (RNA binding motif protein 38)
- THAP8 (THAP domain containing 8)
- UBL7 (ubiquitin like 7)
- C6orf52 (chromosome 6 open reading frame 52)
- SOX12 (SRY-box transcription factor 12)
- EXOSC4 (exosome component 4)
- MVB12A (multivesicular body subunit 12A)
- KDM4D (lysine demethylase 4D)
- MRPL3 (mitochondrial ribosomal protein L3)
- PRAME (PRAME nuclear receptor transcriptional regulator)
- OTUB1 (OTU deubiquitinase, ubiquitin aldehyde binding 1)
- ISYNA1 (inositol-3-phosphate synthase 1)
- ADISSP (adipose secreted signaling protein)
- IPO4 (importin 4)
- SF3B4 (splicing factor 3b subunit 4)
- PRR7 (proline rich 7, synaptic)
- SRM (spermidine synthase)
- NAXE (NAD(P)HX epimerase)
- LSM2 (LSM2 homolog, U6 small nuclear RNA and mRNA degradation associated)
- NR2F6 (nuclear receptor subfamily 2 group F member 6)
- RPS10 (ribosomal protein S10)
- EHMT2 (euchromatic histone lysine methyltransferase 2)
- SPINDOC (spindlin interactor and repressor of chromatin binding)
- RHEB (Ras homolog, mTORC1 binding)
- ZBTB9 (zinc finger and BTB domain containing 9)
- PCGF1 (polycomb group ring finger 1)
- USP21 (ubiquitin specific peptidase 21)
- SNRPC (small nuclear ribonucleoprotein polypeptide C)
- OST4 (oligosaccharyltransferase complex subunit 4, non-catalytic)
- ARHGAP39 (Rho GTPase activating protein 39)
- NHP2 (NHP2 ribonucleoprotein)
- MIF (macrophage migration inhibitory factor)
- MTX1 (metaxin 1)
- TP53TG3 (TP53 target 3)
- CDK5 (cyclin dependent kinase 5)
- TMEM201 (transmembrane protein 201)
- MEN1 (menin 1)
- FLAD1 (flavin adenine dinucleotide synthetase 1)
- LSM10 (LSM10, U7 small nuclear RNA associated)
- FIBP (FGF1 intracellular binding protein)
- MOSPD3 (motile sperm domain containing 3)
- RPS10-NUDT3 (RPS10-NUDT3 readthrough)
- RNASEH2A (ribonuclease H2 subunit A)
- TARBP2 (TARBP2 subunit of RISC loading complex)
- POLR2I (RNA polymerase II subunit I)
- UFSP1 (UFM1 specific peptidase 1)
- CTXN1 (cortexin 1)
- TMEM183A (transmembrane protein 183A)
- LYRM4 (LYR motif containing 4)
- CCDC124 (coiled-coil domain containing 124)
- LAGE3 (L antigen family member 3)
- ZNRD2 (zinc ribbon domain containing 2)
- DYRK3 (dual specificity tyrosine phosphorylation regulated kinase 3)
- ERI3 (ERI1 exoribonuclease family member 3)
- SDHAF3 (succinate dehydrogenase complex assembly factor 3)
- NXT1 (nuclear transport factor 2 like export factor 1)
- ZNF771 (zinc finger protein 771)
- SAMD1 (sterile alpha motif domain containing 1)
- ANKRD13C-DT (ANKRD13C divergent transcript)
- AGBL5 (AGBL carboxypeptidase 5)
- UBE2J2 (ubiquitin conjugating enzyme E2 J2)
- TP53TG3D (TP53 target 3D)
- MED26 (mediator complex subunit 26)
- PUF60 (poly(U) binding splicing factor 60)
- DDX49 (DEAD-box helicase 49)
- UBE2S (ubiquitin conjugating enzyme E2 S)
- PARS2 (prolyl-tRNA synthetase 2, mitochondrial)
- HTRA2 (HtrA serine peptidase 2)
- PRR19 (proline rich 19)
- UBE2T (ubiquitin conjugating enzyme E2 T)
- TMEM14B (transmembrane protein 14B)
- ZFPL1 (zinc finger protein like 1)
- RPL18A (ribosomal protein L18a)
- ZBTB12 (zinc finger and BTB domain containing 12)
- PTRHD1 (peptidyl-tRNA hydrolase domain containing 1)
- SSBP4 (single stranded DNA binding protein 4)
- ZNF777 (zinc finger protein 777)
- GET3 (guided entry of tail-anchored proteins factor 3, ATPase)
- PSMB4 (proteasome 20S subunit beta 4)
- RABIF (RAB interacting factor)
- TXNL4A (thioredoxin like 4A)
- UBAP2L (ubiquitin associated protein 2 like)
- SOX17 (SRY-box transcription factor 17)
- CSNK2B (casein kinase 2 beta)
- RUVBL1 (RuvB like AAA ATPase 1)
- HSF1 (heat shock transcription factor 1)
- ZNF503 (zinc finger protein 503)
